decreased circulating noradrenaline level
Mus musculus (genes given as human orthologs), Harmonizome dataset MPO Gene-Phenotype Associations

less than the normal blood amount of the hormone secreted by the adrenal medulla and acts as a neurotransmitter in the sympathetic peripheral nervous system and in some tracts of the CNS; noradrenaline is the demethylated biosynthetic precursor of epinephrine (Mammalian Phenotype Ontology, MP_0005664)

Link: http://www.informatics.jax.org/searches/Phat.cgi?id=MP:0005664
Set type: phenotype
Association: gene-phenotype associations from phenotyping studies of knockout mice
Measurement: association by various assays depending on phenotype

Genes (7):
BMAL1 EGLN3 EPAS1 FFAR3 NPAS2 NR3C1 SPR
